Gene list: regulation of cation channel activity (GO:2001257)
Species: Caenorhabditis elegans
Database: WormEnrichr library GO Biological Process GeneRIF
Set type: genes linked to the term through PubMed papers that mention both

Genes (14):
daf-6 dop-3 grk-2 hgrs-1 lov-1 mec-2 nca-2 ocr-2 ocr-4 osm-9 pkc-2 pkd-2 stam-1 unc-8
